# Sanfilippo syndrome type D ORPHA:79272

Organism: Homo sapiens
Source: Enrichr library Orphanet Augmented 2021
Set type: genes associated with a disease
Resource: http://www.orphadata.org/

Genes (101):
- ACP2 (acid phosphatase 2, lysosomal)
- ADAM9 (ADAM metallopeptidase domain 9)
- AHNAK (AHNAK nucleoprotein)
- ANXA5 (annexin A5)
- APLP2 (amyloid beta precursor like protein 2)
- ARSB (arylsulfatase B)
- ASAH1 (N-acylsphingosine amidohydrolase 1)
- ATP6AP2 (ATPase H+ transporting accessory protein 2)
- CD164 (CD164 molecule)
- CD63 (CD63 molecule)
- CDC50A (cell division cycle 50 P4-ATPase accessory subunit A)
- CKAP4 (cytoskeleton associated protein 4)
- CPD (carboxypeptidase D)
- CTSA (cathepsin A)
- CTSB (cathepsin B)
- CTSD (cathepsin D)
- CTSL (cathepsin L)
- CYFIP1 (cytoplasmic FMR1 interacting protein 1)
- DNAJC3 (DnaJ heat shock protein family (Hsp40) member C3)
- DRAM1 (DNA damage regulated autophagy modulator 1)
- EXT2 (exostosin glycosyltransferase 2)
- FCHO2 (FCH and mu domain containing endocytic adaptor 2)
- FNDC3B (fibronectin type III domain containing 3B)
- FUCA1 (alpha-L-fucosidase 1)
- FZD1 (frizzled class receptor 1)
- GASK1B (golgi associated kinase 1B)
- GBA1 (glucosylceramidase beta 1)
- GLB1 (galactosidase beta 1)
- GLMP (glycosylated lysosomal membrane protein)
- GNS (glucosamine (N-acetyl)-6-sulfatase)
- GPR107 (G protein-coupled receptor 107)
- GRN (granulin precursor)
- HEATR5A (HEAT repeat containing 5A)
- HEXA (hexosaminidase subunit alpha)
- HEXB (hexosaminidase subunit beta)
- HMOX1 (heme oxygenase 1)
- IGF2R (insulin like growth factor 2 receptor)
- IL13RA1 (interleukin 13 receptor subunit alpha 1)
- IL1R1 (interleukin 1 receptor type 1)
- IQGAP1 (IQ motif containing GTPase activating protein 1)
- ITGAV (integrin subunit alpha V)
- ITGB1 (integrin subunit beta 1)
- ITPRIPL2 (ITPRIP like 2)
- LAMP1 (lysosome associated membrane protein 1)
- LAMP2 (lysosome associated membrane protein 2)
- LAPTM4A (lysosomal protein transmembrane 4 alpha)
- LEPROT (leptin receptor overlapping transcript)
- LHFPL2 (LHFPL tetraspan subfamily member 2)
- LIPA (lipase A, lysosomal acid type)
- LPCAT2 (lysophosphatidylcholine acyltransferase 2)
- LRP10 (LDL receptor related protein 10)
- MAN2B2 (mannosidase alpha class 2B member 2)
- MFSD1 (major facilitator superfamily domain containing 1)
- MYOF (myoferlin)
- NAGA (alpha-N-acetylgalactosaminidase)
- NAGLU (N-acetyl-alpha-glucosaminidase)
- NBR1 (NBR1 autophagy cargo receptor)
- NCSTN (nicastrin)
- NIBAN2 (niban apoptosis regulator 2)
- NOTCH2 (notch receptor 2)
- NPC2 (NPC intracellular cholesterol transporter 2)
- NRP1 (neuropilin 1)
- OS9 (OS9 endoplasmic reticulum lectin)
- PAPSS2 (3'-phosphoadenosine 5'-phosphosulfate synthase 2)
- PCYT1A (phosphate cytidylyltransferase 1A, choline)
- PICALM (phosphatidylinositol binding clathrin assembly protein)
- PLOD1 (procollagen-lysine,2-oxoglutarate 5-dioxygenase 1)
- PLXNB2 (plexin B2)
- PRCP (prolylcarboxypeptidase)
- PSAP (prosaposin)
- PSEN1 (presenilin 1)
- PTTG1IP (PTTG1 interacting protein)
- QSOX1 (quiescin sulfhydryl oxidase 1)
- RAB32 (RAB32, member RAS oncogene family)
- RIN2 (Ras and Rab interactor 2)
- SCARB2 (scavenger receptor class B member 2)
- SCPEP1 (serine carboxypeptidase 1)
- SDCBP (syndecan binding protein)
- SEC61A1 (SEC61 translocon subunit alpha 1)
- SEL1L (SEL1L adaptor subunit of SYVN1 ubiquitin ligase)
- SEMA3C (semaphorin 3C)
- SGMS2 (sphingomyelin synthase 2)
- SLC17A5 (solute carrier family 17 member 5)
- SLC35F5 (solute carrier family 35 member F5)
- SLC49A4 (solute carrier family 49 member 4)
- SLC9D1 (solute carrier family 9 member D1)
- SMPDL3A (sphingomyelin phosphodiesterase acid like 3A)
- SOAT1 (sterol O-acyltransferase 1)
- SPPL2A (signal peptide peptidase like 2A)
- SUMF1 (sulfatase modifying factor 1)
- TBC1D9 (TBC1 domain family member 9)
- TGFBI (transforming growth factor beta induced)
- TIMP2 (TIMP metallopeptidase inhibitor 2)
- TM9SF2 (transmembrane 9 superfamily member 2)
- TMBIM6 (transmembrane BAX inhibitor motif containing 6)
- TMED7 (transmembrane p24 trafficking protein 7)
- TMEM127 (transmembrane protein 127)
- TNFRSF1A (TNF receptor superfamily member 1A)
- TOR1B (torsin family 1 member B)
- VAMP3 (vesicle associated membrane protein 3)
- WBP1L (WW domain binding protein 1 like)
